Organism: Macaca mulatta
Source: Gene Ontology annotations
Aspect: biological process
Evidence codes: IEA electronic annotation

Genes annotated directly: involved in, IEA (4):
- E2F8 (E2F transcription factor 8)
- E2F7 (E2F transcription factor 7)
- PLK4 (polo like kinase 4)
- SOX15 (SRY-box transcription factor 15)

GO term: trophoblast giant cell differentiation
The process in which a relatively unspecialized cell acquires specialized features of a trophoblast giant cell of the placenta. Trophoblast giant cells are the cell of the placenta that line the maternal decidua.
Identifier: GO:0060707
Parent terms: is a cell differentiation involved in embryonic placenta development
